# MP_ABNORMAL_RETINA_PIGMENTATION

Organism: Mus musculus
Source: MSigDB 2026.2.Mm, Mammalian Phenotype Ontology

anomalous coloring of the thin layer of neural tissue lining the back of the eyeball which contains visual receptors

Members (47):
Slc24a5, Ctnna1, Vldlr, Adamtsl4, Pcare, Lca5, Pdgfc, Mitf, Pmel, Prom1, Stra6, Rpe65, Trappc6a, Crb1, Tpcn2, Rab28, Pax2, Mertk, Ctns, Kitl, Rpgr, Bmp7, Bloc1s4, Mdm1, Rho,
Gpr143, Lyst, Crx, Nphp4, Csnk2a1, Lmo7, Porcn, Slc9a8, Dcc, Arhgap25, Prkcq, Hps3, Vsx2, Chm, Hbs1l, Serpinf1, Kxd1, Fam151b, Bace2, Dct, Med1, Ndp

Exact source: MP:0005103
